Organism: Mus musculus
Source: miEAA, miRWalk GO mature

microRNAs (7):
- mmu-miR-340-5p
- mmu-miR-133a-3p
- mmu-miR-425-5p
- mmu-miR-301b-3p
- mmu-miR-30e-5p
- mmu-miR-9-5p
- mmu-miR-541-5p

microRNA set: GO0055001 muscle cell development
